GO term: glucose metabolic process
Species: Rattus norvegicus
Database: Gene Ontology annotations
Description: The chemical reactions and pathways involving glucose, the aldohexose gluco-hexose. D-glucose is dextrorotatory and is sometimes known as dextrose; it is an important source of energy for living organisms and is found free as well as combined in homo- and hetero-oligosaccharides and polysaccharides.
Identifier: GO:0006006
Synonyms: cellular glucose metabolic process; glucose metabolism
Parent terms: is a hexose metabolic process
Child terms with annotated genes: glucose catabolic process (24); gluconeogenesis (49)
Aspect: biological process
Evidence codes: IBA biological aspect of ancestor; IDA direct assay; IEA electronic annotation; IEP expression pattern; IMP mutant phenotype; ISO sequence orthology; ISS sequence or structural similarity; TAS traceable author statement

Genes annotated directly (26):
- Adpgk (ADP-dependent glucokinase): acts upstream of or within, ISO | involved in, IBA; IEA
- Apod (apolipoprotein D): involved in, ISS; ISO
- Cartpt (CART prepropeptide): involved in, IDA PMID:27338624
- Cpt1a (carnitine palmitoyltransferase 1A): involved in, IMP PMID:12754501
- Crem (cAMP responsive element modulator): involved in, IEP PMID:14534319
- Dcxr (dicarbonyl and L-xylulose reductase): involved in, IDA PMID:11882650; IBA; IEA; ISO
- Fbn1 (fibrillin 1): involved in, IBA; ISO
- G6pd (glucose-6-phosphate dehydrogenase): involved in, IEA; IBA
- Galm (galactose mutarotase): involved in, IBA; ISO
- Gck (glucokinase): acts upstream of or within, ISO | involved in, IDA PMID:17553851; IBA
- Gckr (glucokinase regulator): involved in, TAS PMID:11756407
- Gdpgp1 (GDP-D-glucose phosphorylase 1): involved in, IBA; IEA; ISO
- Hk2 (hexokinase 2): acts upstream of or within, ISO | involved in, IBA
- Iapp (islet amyloid polypeptide): involved in, TAS PMID:17123962
- Igfbp1 (insulin-like growth factor binding protein 1): involved in, TAS PMID:15350195
- Kbtbd2 (kelch repeat and BTB domain containing 2): acts upstream of or within positive effect, ISO
- Myc (MYC proto-oncogene, bHLH transcription factor): involved in, IMP PMID:12480946
- Nisch (nischarin): involved in, IMP PMID:15028595
- Oma1 (OMA1 zinc metallopeptidase): involved in, ISS; IEA; ISO
- Onecut1 (one cut homeobox 1): acts upstream of or within, ISO | involved in, IMP PMID:8790352
- Pck1 (phosphoenolpyruvate carboxykinase 1): involved in, IMP PMID:18055057; ISO
- Pgm1 (phosphoglucomutase 1): acts upstream of or within, ISO | involved in, IDA PMID:8224913; ISO
- Pik3r1 (phosphoinositide-3-kinase regulatory subunit 1): involved in, IMP PMID:9440811
- Pkm (pyruvate kinase M1/2): involved in, IDA PMID:7929251; IEA
- Serpina12 (serpin family A member 12): involved in, IEP PMID:16030142
- Usf1 (upstream transcription factor 1): involved in, IDA PMID:12200434

Genes annotated directly: involved in, IEA (15):
- Gapdh (glyceraldehyde-3-phosphate dehydrogenase)
- Pkml1 (pyruvate kinase M1/2 like 1)
- LOC134480667 (glyceraldehyde-3-phosphate dehydrogenase-like)
- LOC134480898 (glyceraldehyde-3-phosphate dehydrogenase-like)
- ENSRNOG00000066746
- ENSRNOG00000063421
- Gapdhl6 (glyceraldehyde-3-phosphate dehydrogenase like 6)
- LOC134483923 (glyceraldehyde-3-phosphate dehydrogenase-like)
- Gapdhs (glyceraldehyde-3-phosphate dehydrogenase, spermatogenic)
- LOC108352348
- Mir100hgl (Mir100 Mirlet7a-2 Mir125b-1 cluster host gene like)
- Gapdhl3 (glyceraldehyde-3-phosphate dehydrogenase like 3)
- Gapdhl2 (glyceraldehyde-3-phosphate dehydrogenase like 2)
- H6pd (hexose-6-phosphate dehydrogenase (glucose 1-dehydrogenase))
- Gapdhl10 (glyceraldehyde-3-phosphate dehydrogenase like 10)

Genes annotated directly: acts upstream of or within, ISO (28):
Fabp1 Bola3 Cd101 Npy1r Pdx1 Akt2 Inppl1 Pgm2 Mir423 Tpi1 Mapk14 Tcf7l2 Fabp5 Pik3ca Serp1 Tnf Snord35a Snord33 Snord34 Ins2 Errfi1 Lipa Fam3a Wdtc1 Adipoq
Lep Akt1 Prkaa1

Genes annotated directly: involved in, ISO (6):
Kcnq1 Kcnj11 Tfap2b Oas1a Hectd4 Brat1

Genes annotated directly: involved in, IBA (4):
- Cbr2l1 (carbonyl reductase 2 like 1)
- Hkdc1 (hexokinase domain containing 1)
- Hk3 (hexokinase 3)
- Hk1 (hexokinase 1)

Shown not to apply (1):
- Angptl8 (angiopoietin-like 8): involved in, ISO

Further genes annotated to more specific terms (51):
AABR07071101.1, AC110981.1, Adcy10, Aldoa, Aldob, Aldoc, Atf3, Atf4, Bad, Bcl2l13, Crtc2, Cry1, Eno1, Eno2, Eno3, Fbp1, Fbp2, Foxk1, Foxk2, G6pc1, G6pc3, Got1, Gpd1, Gpd2, Gpi,
Gpt2, LOC246267, Lrp5, Mdh2, Pc, Pck2, Per2, Pfkfb1, Pfkfb2, Pfkfb3, Pfkfb4, Pfkl, Pfkm, Pfkp, Pgam1, Pgam2, Pgk1, Pgk2, Ppargc1a, Rbp4, Sds, Slc25a11, Slc25a13, Slc37a4, Slc39a14,
Tpi1l2
